# Tfap2c (transcription factor AP-2, gamma)

Organism: Mus musculus
Source: RegNetwork

Targets (541):
2810013P06Rik, 2810408A11Rik, 4930426D05Rik, 4930539J05Rik, 4930599N23Rik, 4933412E12Rik, 5031434O11Rik, 6530402F18Rik, 6820408C15Rik, Aamp, Aatk, Abhd1, Acd, Acvr2b, Adamts18, Adar, Adcy1, Adk, Adss, AI480653, AI848285, AI854517, Aloxe3, Alx4, Ammecr1l,
Ankrd13b, Ankrd17, Ankrd27, Ap1s2, Apba1, Arhgap27, Arid1a, Asic2, Asic4, Aspdh, Atf3, Atp1b2, Atp5pd, Atpaf2, Atxn7l3, B4galt5, Bag4, Bag6, Bahd1, Barx1, BC037704, BC048403, Bcl3, Bcr, Bend3,
Bhlhe23, Blmh, Bmpr2, Bnip2, Braf, Brd1, C1ql2, C1ql3, Cacna2d1, Cacna2d2, Cacng4, Cant1, Carf, Caskin1, Cbx6, Cbx7, Ccdc3, Cdc25a, Cdc42bpg, Cdc42ep4, Cdc73, Cdk2ap1, Cdk5, Cdk5r2, Cdk9,
Cdkl3, Cdx2, Celf4, Celf6, Celsr1, Celsr2, Cenpb, Chd7, Chpf, Chst1, Chst5, Clk2, Clstn1, Cnnm1, Cnnm4, Cnot2, Cntnap1, Cobll1, Col27a1, Col8a2, Creb3, Crlf1, Crtac1, Csnk2b, Ctbp1,
Cyb5r1, Cyth2, Dcaf6, Dck, Dennd4b, Dgki, Dio3, Disp3, Dkkl1, Dlg5, Dlx1as, Dmgdh, Dnaja3, Dnttip1, Doc2b, Dock2, Dock3, Dolk, Dpy19l1, Draxin, Dtwd2, Dvl1, E530011L22Rik, Ebf3, Eda,
Edc4, Efemp2, Egr4, Eid2, Eif2b4, Eif4enif1, Elk1, Enho, Eomes, Ep300, Epb41l1, Epc2, Ephb2, Ephx4, Espn, Esrp2, Evx1os, Evx2, F2rl1, Fa2h, Faf1, Fam117b, Fam219a, Fam221b, Fam229a,
Fam53b, Fam76b, Fbxl19, Fbxl20, Fbxl7, Fbxo11, Fbxw2, Fbxw4, Fes, Fgf11, Fjx1, Flnc, Fmnl1, Fosl2, Foxo1, Foxo6, Fxyd7, Fzd5, Gabbr2, Gata2, Gata6, Gcat, Gdpgp1, Ggnbp2, Gls,
Gm10658, Gm10863, Gm14379, Gm15663, Gm20324, Gm2518, Gm9899, Gna12, Gnao1, Gon4l, Gpr137, Gpr137c, Gpr3, Gprc5c, Gpx1, Grid1, Grin2d, Grwd1, Gse1, Gsg1l, Gsto1, H1f0, H1f10, Hcn4, Hey1,
Hmx1, Hmx3, Hoxc12, Hoxd11, Hpn, Hsf4, Hspe1, Htr6, Igf2bp2, Inafm2, Ing2, Inhbb, Ino80d, Inpp5a, Insm1, Irag1, Irf1, Irs1, Irx4, Jade2, Jup, Kansl1, Kat6b, Kat7, Kcnd2,
Kcnd3os, Kcnk9, Kcnn2, Kcns2, Kcnt1, Kctd19, Kdm2a, Kdm3b, Khsrp, Kif1c, Kif3c, Kifc2, Kifc3, Klhl23, Kmt2a, Ksr2, Lamp1, Large2, Larp4b, Lhx1os, Lhx2, Lhx3, Lifr, Limd2, Limk1,
Lipt2, Lpp, Lsm1, Lsm12, Lzts2, Magi3, Mapk6, Marchf5, Marcksl1, Mark1, Mark3, Maz, Mbd2, Mctp1, Mdga1, Me1, Meaf6, Med26, Meis2, Mettl6, Midn, Mios, Mir17, Mir17hg, Mir18,
Mir1949, Mir19a, Mir19b-1, Mir20a, Mir2861, Mir3083, Mir3960, Mir484, Mir5131, Mir6236, Mir6240, Mir6355, Mir6361, Mir6367, Mir6375, Mir92-1, Mmp11, mmu-miR-107-3p, mmu-miR-107-5p, mmu-miR-138-1-3p, mmu-miR-138-5p, mmu-miR-150-3p, mmu-miR-150-5p, mmu-miR-17-3p, mmu-miR-17-5p,
mmu-miR-183-3p, mmu-miR-183-5p, mmu-miR-18a-3p, mmu-miR-18a-5p, mmu-miR-196b-3p, mmu-miR-196b-5p, mmu-miR-19a-3p, mmu-miR-19a-5p, mmu-miR-19b-1-5p, mmu-miR-19b-3p, mmu-miR-208a-3p, mmu-miR-208a-5p, mmu-miR-20a-3p, mmu-miR-20a-5p, mmu-miR-3083-3p, mmu-miR-3083-5p, mmu-miR-683, mmu-miR-92a-1-5p, mmu-miR-92a-3p, mmu-miR-96-3p, mmu-miR-96-5p, Mnt, Morf4l1, Moxd1, Mplkip,
Mroh8, Mrps18c, Msx1, Mus81, Myf6, Myo1c, Myo7a, Myod1, Myrf, Nab1, Nacc2, Nalf1, Ncapd3, Nckap1, Nde1, Nek6, Neurl1a, Nfil3, Nfkb1, Niban1, Nipa2, Nlgn2, Nol4l, Notch3, Nova2,
Npas2, Npcd, Nr2f1, Nr2f1os, Ntng1, Ntng2, Olfm1, Optn, Ovol2, P4hb, Pabpc1, Pappa, Parp8, Pax2, Pbx3, Pcif1, Pde8a, Pea15a, Penk, Phf1, Phf13, Pianp, Piezo1, Pik3ap1, Pink1,
Pip4k2b, Plagl2, Plcl1, Plekha8, Plekhn1, Plk3, Pou2f1, Pou2f3, Ppia, Ppm1j, Ppp1r16b, Ppp4r1l-ps, Ppp4r3a, Ppp6c, Prdm12, Prkd2, Psma7, Ptar1, Pygo1, Rab11fip3, Rai14, Rasip1, Rbms1, Rbpj, Relb,
Repin1, Rgs7bp, Rimklb, Rims4, Rnf19b, Rnf2, Rnpep, Rpl7, Rps6ka2, Rras, Rrbp1, Rundc3b, Sack1d, Sack1f, Scaf1, Scand1, Scrib, Scx, Sdad1, Sdc1, Sdk2, Selenof, Sema6a, Septin5, Septin8,
Sertad3, Setd5, Sfmbt1, Sfrp2, Sgk3, Sgsm2, Sgtb, Sharpin, Sim2, Sipa1, Sirpa, Six5, Skil, Skor1, Slc17a7, Slc2a8, Slc43a1, Slc44a1, Slc4a2, Slc6a8, Slc7a10, Slc7a5, Slit2, Smarcd2, Smim22,
Sncaip, Snhg4, Snora74a, Sobp, Sox12, Sp5, Spock1, Sptb, Srgap1, St8sia2, Stau1, Sumo2, Syce1l, Syt3, Syt7, Tab2, Taf4, Tafa5, Tagln3, Tanc2, Taok3, Tbcc, Tbrg3, Tbx1, Tbx2,
Tcte2, Tead2, Tead3, Terf2, Tex2, Tfap2e, Tlx3, Tmem178, Tmem200b, Tmem215, Tmem28, Tmem44, Tmod1, Tnfrsf11a, Tnni2, Tnpo1, Tnrc6a, Tns3, Tpgs1, Tsc22d4, Tspan2, Ttc7b, Tubg2, Ube2q1, Ubl3,
Ubtf, Uhmk1, Ulk2, Unc5a, Unk, Usp29, Usp42, Ust, Utp4, Uvrag, Vaultrc5, Vegfa, Vstm2b, Vstm2l, Wdfy2, Wnt1, Wnt3a, Wnt6, Wnt7a, Wnt7b, Ybx1, Zbtb21, Zbtb42, Zbtb46, Zcchc24,
Zdhhc14, Zdhhc17, Zdhhc2, Zdhhc22, Zeb2os, Zfp341, Zfp385b, Zfp593, Zfp62, Zfp653, Zfp703, Zhx3, Zmynd12, Znfx1, Znrf1, Zswim6
